# VB5

Organism: Caenorhabditis elegans
Source: WormBase anatomy annotations

Ventral cord motor neuron, innervates ventral body muscles

Genes expressed here (18):
- ace-2 (Carboxylic ester hydrolase): WBPaper00049020
- acr-2 (Acetylcholine receptor subunit beta-type acr-2): WBPaper00060815
- acr-5 (Acetylcholine receptor subunit alpha-type acr-5): WBPaper00060815
- bnc-1 (Basonuclin zinc finger protein homolog): WBPaper00051453 | enriched, WBPaper00061651; WBPaper00066550
- ceh-12 (Homeobox domain-containing protein;Homeobox protein ceh-12): WBPaper00029115; WBPaper00060123 | enriched, WBPaper00061651
- cfi-1 (AT-rich interactive domain-containing protein cfi-1): WBPaper00051453 | enriched, WBPaper00066550
- cho-1 (High-affinity choline transporter 1): WBPaper00049020
- dbl-1 (Protein dbl-1): WBPaper00003401
- del-1 (Amiloride-sensitive sodium channel subunit alpha;Degenerin del-1): WBPaper00051453 | enriched, WBPaper00066550
- exc-7 (RRM domain-containing protein): WBPaper00003609; WBPaper00058767 | enriched, WBPaper00061651; WBPaper00066550
- flp-3 (TPLGTMRF-amide): WBPaper00060815
- lin-11 (Protein lin-11): WBPaper00044409
- lin-39 (Homeobox protein lin-39): WBPaper00059042; WBPaper00060123; WBPaper00062521 | enriched, WBPaper00066550
- lin-41 (Protein lin-41): WBPaper00061922
- pag-3 (Zinc finger protein GFI1 homolog pag-3): WBPaper00002800; WBPaper00005229
- unc-17 (Vesicular acetylcholine transporter unc-17): WBPaper00049020 | enriched, WBPaper00061651; WBPaper00066550
- unc-3 (Transcription factor unc-3): WBPaper00059042
- unc-6 (Netrin unc-6): WBPaper00002378 | enriched, WBPaper00066550

Genes expressed here: WBPaper00060123 (21):
ceh-100, ceh-13, ceh-18, ceh-20, ceh-21, ceh-30, ceh-38, ceh-39, ceh-41, ceh-44, ceh-48, ceh-58, ceh-74, ceh-82, ceh-88, ceh-89, mab-5, nsy-7, unc-62, vab-3, zfh-2

Genes expressed here: enriched, WBPaper00061651 (145):
- acly-1 (putative ATP-citrate synthase)
- aip-1 (AN1-type domain-containing protein)
- aldo-1 (Fructose-bisphosphate aldolase 1)
- aqp-7 (Aquaporin-9)
- azin-1 (AntiZyme INhibitor;Antizyme inhibitor 1;BRCA1)
- blos-2 (Biogenesis of lysosome-related organelles complex 1 subunit 2)
- C01C4.3 (Protein kinase domain-containing protein;Putative serine/threonine-protein kinase C01C4.3)
- C05C12.6 (uncharacterized protein)
- C24A3.2 (Neuropeptide-like peptide 36)
- C30E1.9 (ncRNA)
- C37C3.2 (Eukaryotic translation initiation factor 5)
- C53C7.5 (pseudo)
- ccb-1 (Guanylate kinase/L-type calcium channel beta subunit domain-containing protein)
- cdka-1 (Cyclin-dependent kinase 5 activator 1)
- cebp-1 (CCAAT/enhancer-binding protein homolog 1)
- cgp-1 (GTP-binding protein cgp-1;GTP_EFTU_D3 domain-containing protein)
- chdp-1 (Calponin homology domain-containing protein)
- cka-2 (Choline kinase A2)
- clip-1 (CAP-Gly domain-containing linker protein 1 homolog)
- cpx-1 (Putative complexin-1)
- crt-1 (Calreticulin)
- dars-1 (Aspartate--tRNA ligase, cytoplasmic)
- dhs-17 (Retinol dehydrogenase 14)
- dnj-13 (DnaJ homolog subfamily B member 13)
- drap-1 (Transcription factor CBF/NF-Y/archaeal histone domain-containing protein)
- eat-6 (Sodium/potassium-transporting ATPase subunit alpha)
- eef-1A.2 (Elongation factor 1-alpha)
- enol-1 (Enolase)
- F08D12.12 (RING-type domain-containing protein)
- F08G5.3 (BMERB domain-containing protein;Mnd1 domain-containing protein)
- F14B4.1 (EGF-like domain-containing protein)
- F17C11.11 (uncharacterized protein)
- F22B5.4 (Mitochondrial cytochrome c oxidase subunit VIa)
- F26H9.5 (putative phosphoserine aminotransferase)
- F40A3.4 (Envelope glycoprotein N)
- F41B4.3 (Proteobacterial sortase system OmpA family protein)
- F45E1.1 (KfrA_N domain-containing protein)
- F53C3.4 (CX domain-containing protein)
- F53C3.6 (CX domain-containing protein)
- F54E4.4 (ShKT domain-containing protein)
- F58B3.6 (Interferon-related developmental regulator N-terminal domain-containing protein)
- fat-1 (Omega-3 fatty acid desaturase fat-1)
- flp-11 (SPLDEEDFAPESPLQ-amide)
- flp-18 (SVPGVLRF-amide 3)
- flp-9 (KPSFVRF-amide 2)
- frm-1 (Moesin/ezrin/radixin homolog 1)
- ftt-2 (14-3-3 domain-containing protein;14-3-3-like protein 2)
- gem-4 (Nicotinic receptor-associated protein 1)
- glb-22 (GLOBIN domain-containing protein;Globin domain-containing protein)
- gpd-2 (Glyceraldehyde-3-phosphate dehydrogenase 2)
- hil-2 (Histone H1.2)
- hil-3 (Histone H1.3)
- his-72 (Histone H3.3 type 2)
- hmg-1.1 (HMG box domain-containing protein)
- hsp-1 (Heat shock protein hsp-1)
- hsp-110 (Heat shock protein 110)
- hsp-16.11 (Heat shock protein Hsp-16.1/Hsp-16.11)
- hsp-16.2 (Heat shock protein hsp-16.2;SHSP domain-containing protein)
- hsp-16.41 (Heat shock protein Hsp-16.41)
- hsp-3 (Heat shock 70 kDa protein C)
- hsp-4 (Endoplasmic reticulum chaperone BiP homolog;Heat shock 70 kDa protein D)
- hsp-90 (Heat shock protein 90)
- hxk-1 (Phosphotransferase)
- ipgm-1 (2,3-bisphosphoglycerate-independent phosphoglycerate mutase)
- K07C11.7 (Calcineurin-like phosphoesterase domain-containing protein;UPF0046 protein K07C11.7)
- K09F6.10 (DNA-directed DNA polymerase)
- K09F6.13 (Nuclear receptor domain-containing protein)
- K09F6.9 (Major sperm protein)
- kpc-1 (Furin-like protease kpc-1)
- ldh-1 (L-lactate dehydrogenase)
- lec-3 (32 kDa beta-galactoside-binding lectin lec-3;Galectin;gaLECtin)
- lep-5 (ncRNA)
- let-70 (Ubiquitin-conjugating enzyme E2 2)
- lgg-1 (Protein lgg-1)
- linc-7 (ncRNA)
- M04F3.4 (EF-hand domain-containing protein)
- mbf-1 (HTH cro/C1-type domain-containing protein)
- mdh-1 (Malate dehydrogenase, cytoplasmic)
- mdt-26 (TFIIS N-terminal domain-containing protein)
- mec-1 (BPTI/Kunitz inhibitor domain-containing protein;CRE-MEC-1 protein;Papilin)
- mec-12 (Detyrosinated tubulin alpha-3 chain)
- MTCE.7
- mvk-1 (GHMP kinase C-terminal domain-containing protein)
- nanp-1 (Phosphoglycolate phosphatase)
- ND6 (NADH dehydrogenase subunit 6)
- nra-1 (Nicotinic receptor-associated protein 1)
- nssp-12 (Neuropeptide-Like Protein)
- nssp-21 (neuronal small secreted protein)
- nssp-78 (Accessory protein 7b;Zf-C5HC2 domain-containing protein)
- oaz-1 (Ornithine decarboxylase antizyme)
- oig-5 (Ig-like domain-containing protein)
- pab-2 (Polyadenylate-binding protein)
- pan-1 (P-granule-associated novel protein 1)
- par-5 (14-3-3 domain-containing protein;14-3-3-like protein 1)
- pck-1 (Phosphoenolpyruvate carboxykinase)
- pdi-3 (Protein disulfide-isomerase)
- pdi-6 (Protein disulfide-isomerase A6 homolog)
- pgk-1 (putative phosphoglycerate kinase)
- pygl-1 (Alpha-1,4 glucan phosphorylase)
- R107.5 (uncharacterized protein)
- rab-3 (Ras-related protein Rab-3)
- ran-1 (GTP-binding nuclear protein ran-1)
- ric-4 (Synaptosomal-associated protein)
- rilp-1 (RILP-like protein 1)
- rop-1 (RNA-binding protein RO60)
- rplp-0 (Large ribosomal subunit protein uL10)
- scp-1 (Sterol regulatory element-binding protein cleavage-activating protein;WD_REPEATS_REGION domain-containing protein)
- slfl-5 (Tr-type G domain-containing protein)
- snap-1 (Alpha-soluble NSF attachment protein;C2H2-type domain-containing protein)
- sod-4 (Extracellular superoxide dismutase;Superoxide dismutase)
- soem-1 (Protein soem-1)
- spc-1 (Spectrin alpha chain)
- ssb-1 (Lupus La protein)
- T01C1.4 (Ovule protein)
- T19C3.3 (uncharacterized protein)
- T28D6.5 (CUB domain-containing protein)
- tba-2 (Tubulin alpha-2 chain)
- tbb-2 (Tubulin beta-2 chain)
- tent-5 (polynucleotide adenylyltransferase)
- tos-1 (Target Of Splicing)
- tpi-1 (Triosephosphate isomerase)
- ttll-12 (Tubulin--tyrosine ligase-like protein 12)
- twk-29 (Potassium channel domain-containing protein)
- twk-48 (Potassium channel domain-containing protein)
- txt-13 (transcellular chaperone signaling (x)cross tissue)
- ubq-1 (Ubiquitin-related)
- ubql-1 (Ubiquilin)
- unc-1 (Band 7 domain-containing protein;Protein unc-1)
- unc-108 (Ras-related protein Rab-2)
- unc-116 (Kinesin heavy chain)
- unc-44 (AO66 ankyrin;Ankyrin-2;Trans-sialidase;UNC-44;ZU5 domain-containing protein)
- unc-69 (Short coiled-coil protein;Short coiled-coil protein homolog)
- unc-76 (MitMem_reg domain-containing protein;UNC-76)
- unc-80 (Protein unc-80)
- vps-60 (Charged multivesicular body protein 5)
- xbp-1 (X-box-binding protein 1)
- Y119C1B.3 (Transmembrane protein 26)
- Y43F8B.2 (GSKIP domain-containing protein)
- Y53F4B.14 (Protein PET100 homolog, mitochondrial;TPX2 domain-containing protein)
- Y53F4B.51 (uncharacterized protein)
- Y55B1BR.6 (Ovule protein)
- ZC155.2 (Histone H2A/H2B/H3 domain-containing protein)
- zig-8 (Zwei Ig domain protein zig-8)
- zip-2 (Transcription factor zip-2)
- ZK287.1 (CRC domain-containing protein)

Genes expressed here: enriched, WBPaper00061651; WBPaper00066550 (50):
dmsr-2, twk-46, nlp-71, ZK622.5, cle-1, hsp-70, pfk-1.1, asic-1, zyx-1, unc-41, vnut-1, F47D12.3, lin-15A, snt-1, gar-2, mihp-1, F38B6.2, twk-49, nlp-9, F55C12.4, DH11.5, madd-4, F52A8.3, unc-13, snb-1,
jnk-1, nep-21, twk-43, lgc-31, mfsd-6, C35B1.2, gpc-2, W05H12.1, nlp-21, VM106R.1, lin-15B, nrx-1, F43C9.2, W02C12.2, twk-30, dap-1, gpr-158, his-24, hex-1, F35A5.8, C13A2.12, F38B6.17, nlp-15, tsp-7, nlp-58

Genes expressed here: enriched, WBPaper00066550 (185):
acox-1.5, acr-15, acs-2, B0361.4, bar-1, ben-1, bug-1, C01F1.6, C04E6.7, C08G9.1, C09G1.4, C11H1.7, C18A11.1, C26D10.6, C44B11.6, C44H4.6, C47E12.12, C47E8.3, C54G7.1, cal-2, calm-1, ccep-135, cdh-1, cest-19, cla-1,
clh-2, cls-3, cnnm-3, crb-3, cutl-17, cutl-19, D2085.7, dmsr-4, dmsr-5, dnj-5, dop-3, egl-10, egl-30, ercc-1, F02A9.1, F02A9.7, F08F3.1, F13E9.11, F14B6.2, F19C6.3, F26A3.4, F26F12.3, F29B9.12, F35H12.1, F36G3.2,
F39E9.7, F43G6.4, F46C8.3, F47F2.1, F47G4.4, F54E4.3, F57B1.5, F57B7.2, F58F9.1, F59B8.1, far-1, far-2, feh-1, flp-16, frpr-13, gcy-12, glb-2, glb-7, gnrr-4, gta-1, H10E21.5, H35B03.1, hecw-1, hum-1, ina-1,
K01F9.2, K03H6.5, K09E4.4, K11H12.7, kin-1, kvs-1, kvs-2, lact-5, lelo-2, lgc-46, lgc-57, linc-25, linc-35, lron-3, M03E7.1, M03F8.6, marc-5, mbl-1, mca-3, mgl-3, mig-1, nca-2, ncam-1, ncx-2, nep-11,
nlp-14, npr-37, npr-43, nssp-11, nssp-19, nssp-20, nssp-57, nssp-70, pck-2, pde-4, pdfr-1, pezo-1, pfkb-1.2, phac-1, pmp-3, pqn-52, prk-1, pxd-1, R04E5.8, R13H4.5, ret-1, rfip-1, rgs-4, rpl-17, rpy-1,
rskd-1, sax-7, sca-1, seb-3, slc-17.2, slo-2, sng-1, sos-1, sto-6, sulp-2, syg-2, T02E1.8, T05H10.8, T10C6.7, T13H5.1, T14B4.8, T15B12.1, T19C4.5, T23F2.3, T28B8.1, tag-180, tag-68, tbc-17, tlk-1, tlp-1,
tns-1, tol-1, tpst-1, tre-2, trhr-1, trp-1, ttbk-7, twk-13, twk-35, twk-40, twk-7, unc-112, unc-2, unc-53, unc-54, unc-58, unc-77, vab-1, vab-23, vab-8, vab-9, W02B8.1, W06F12.2, Y18H1A.18, Y32F6A.4,
Y46D2A.1, Y53F4B.45, Y54E2A.10, Y67D8C.9, Y76B12C.9, Y97E10C.1, zig-10, ZK1320.13, zoo-1, ztf-26

Identifier: WBbt:0004637
Parent terms: is a ventral cord neuron; is a VB neuron
